Organism: Mus musculus
Source: Enrichr library MGI Mammalian Phenotype Level 4 2024
Set type: genes associated with a phenotype
Resource: http://www.informatics.jax.org/

Genes (12):
- Adamts3 (ADAM metallopeptidase with thrombospondin type 1 motif 3)
- Atp11a (ATPase, class VI, type 11A)
- Brd2 (bromodomain containing 2)
- Cert1 (ceramide transporter 1)
- Cirsr (corepressor of RBPJ and splicing regulator)
- Cmip (c-Maf inducing protein)
- Npat (nuclear protein in the AT region)
- Nsun2 (NOL1/NOP2/Sun domain family member 2)
- Polb (polymerase (DNA directed), beta)
- Prrc2b (proline-rich coiled-coil 2B)
- Psph (phosphoserine phosphatase)
- Sh3pxd2a (SH3 and PX domains 2A)

Gene set: Persistent Trigeminal Artery MP:0020500
